PMC3702285-cddis2013211x6.pdf-116-TBX18 TBX18
Homo sapiens, Enrichr library Rummagene transcription factors

Study: PMC3702285
Set type: gene sets mined from supplementary tables of open-access papers
Resource: https://rummagene.com/

Genes (42):
- NOP53 (NOP53 ribosome biogenesis factor)
- PSMB7 (proteasome 20S subunit beta 7)
- ASNS (asparagine synthetase (glutamine-hydrolyzing))
- RELA (RELA proto-oncogene, NF-kB subunit)
- LAMA2 (laminin subunit alpha 2)
- CCDC85B (coiled-coil domain containing 85B)
- DRAM1 (DNA damage regulated autophagy modulator 1)
- TXNL4B (thioredoxin like 4B)
- RBM19 (RNA binding motif protein 19)
- HLA-DOA (major histocompatibility complex, class II, DO alpha)
- SART3 (spliceosome associated factor 3, U4/U6 recycling protein)
- POLR3H (RNA polymerase III subunit H)
- DHX8 (DEAH-box helicase 8)
- NUMA1 (nuclear mitotic apparatus protein 1)
- TRIM6 (tripartite motif containing 6)
- WDR1 (WD repeat domain 1)
- DDX23 (DEAD-box helicase 23)
- SOAT2 (sterol O-acyltransferase 2)
- ZNF513 (zinc finger protein 513)
- FIZ1 (FLT3 interacting zinc finger 1)
- SPACDR (sperm acrosome developmental regulator)
- MAPK14 (mitogen-activated protein kinase 14)
- P4HTM (prolyl 4-hydroxylase, transmembrane)
- CAMTA2 (calmodulin binding transcription activator 2)
- FKBPL (FKBP prolyl isomerase like)
- CEMIP (cell migration inducing hyaluronidase 1)
- ARG2 (arginase 2)
- RBMX (RNA binding motif protein X-linked)
- LTBP2 (latent transforming growth factor beta binding protein 2)
- EHBP1 (EH domain binding protein 1)
- ZNF629 (zinc finger protein 629)
- ENPP1 (ectonucleotide pyrophosphatase/phosphodiesterase 1)
- PPP1R9B (protein phosphatase 1 regulatory subunit 9B)
- YLPM1 (YLP motif containing 1)
- ILK (integrin linked kinase)
- FIBP (FGF1 intracellular binding protein)
- KLF2 (KLF transcription factor 2)
- XRCC1 (X-ray repair cross complementing 1)
- FAM20C (FAM20C golgi associated secretory pathway kinase)
- ARAF (A-Raf proto-oncogene, serine/threonine kinase)
- DCAF1 (DDB1 and CUL4 associated factor 1)
- PHLDB1 (pleckstrin homology like domain family B member 1)
